# regulation of growth hormone secretion

Organism: Homo sapiens
Source: Harmonizome dataset GO Biological Process Annotations 2015
Set type: biological process

Any process that modulates the frequency, rate or extent of the regulated release of growth hormone from a cell. (Gene Ontology, GO_0060123)

Genes (9):
ADCYAP1, CHD7, DRD2, GHRH, GHRHR, GHRL, OGA, PTPN11, SERP1

Link: http://amigo.geneontology.org/amigo/term/GO:0060123
